Organism: Homo sapiens
Source: Enrichr library Virus-Host PPI P-HIPSTer 2020
Set type: human proteins that interact, or are predicted to interact, with a virus or viral protein
Resource: http://phipster.org/

Genes (18):
YWHAQ, ESR1, SRC, TERF2, GRB2, VHL, TAP2, YWHAB, YWHAG, YWHAZ, STAT1, ITGA4, TERF1, YWHAE, ATM, SFN, YWHAH, VCP

Gene list: Human bocavirus 2c PK NS1
